Relations of Homo sapiens ZBTB7A in MSigDB transcription factor motif sets, through Pathway Commons

ZBTB7A has its expression controlled by ATF2; E4F1; ETS1; ETS2; FOXF2; GABPA; GABPB2; GATA1; GATA6; GTF3A; MTF1; NFIL3; OR5I1; PAX4; PITX2; PTF1A; SP1; SPI1; STAT1; STAT2; TFAP2A; TFAP2C; VDR; ZBTB14.